IACS-9571
Homo sapiens, Probes & Drugs

Targets (8):
- BAZ2B (bromodomain adjacent to zinc finger domain 2B): biochemical pActivity 6.4
- BRD1 (bromodomain containing 1): biochemical pActivity 7.92
- BRPF1 (bromodomain and PHD finger containing 1): biochemical pActivity 8.26; cellular pActivity 7.85
- BRPF3 (bromodomain and PHD finger containing 3): biochemical pActivity 7.57
- TAF1 (TATA-box binding protein associated factor 1): biochemical pActivity 5.75
- TRIM24 (tripartite motif containing 24): biochemical pActivity 8.1
- TRIM33 (tripartite motif containing 33): biochemical pActivity 5.2
- VHL (von Hippel-Lindau tumor suppressor): biochemical pActivity 8.1
